Disease: 3MC syndrome
Species: Homo sapiens
Database: Orphanet rare diseases and associated genes
Description: A rare multiple congenital anomalies syndrome characterized by a spectrum of developmental anomalies including cleft lip and/or palate, craniosynostosis, intellectual disability and/or learning disability, radioulnar synostosis, genital and vesicorenal anomalies. Observed facial dysmorphism includes hypertelorism, blepharophimosis, blepharoptosis, high arched eyebrows. Less common features reported include anterior chamber defects, cardiac anomalies (e.g. ventricular septal defect), caudal appendage, umbilical hernia/omphalocele and diastasis recti.
Identifier: ORPHA:293843
Parent terms: is a Syndromic craniosynostosis; is a Multiple congenital anomalies/dysmorphic syndrome-intellectual disability; is a Genetic multiple congenital anomalies/dysmorphic syndrome-intellectual disability

Associated genes (3):
- COLEC10 (collectin subfamily member 10): disease-causing germline mutation(s), PMID:28301481
- COLEC11 (collectin subfamily member 11): disease-causing germline mutation(s) (loss of function), PMID:21258343
- MASP1 (MBL associated serine protease 1): disease-causing germline mutation(s) (loss of function), PMID:21258343
